Organism: Homo sapiens
Source: DSigDB
Evidence: ChEMBL activity

Targets (1):
- HSD17B10 (hydroxysteroid 17-beta dehydrogenase 10): Potency 31622.8 nM

Compound: 1-NAPHTHYLAMINE
